# increased circulating potassium level

Organism: Mus musculus
Source: Mouse Genome Informatics, Mammalian Phenotype annotations of single-gene genotypes

greater than the normal concentration in the blood of this alkaline metallic element, the most abundant intracellular ion; anomalies in the extracellular (circulating) concentration have important implications for the function of excitable tissues, such as nerve and muscle

Genes whose perturbation gives this phenotype (115):
- Abcb11 (ATP-binding cassette, sub-family B member 11): Abcb11<tm1a(EUCOMM)Hmgu>/Abcb11<tm1a(EUCOMM)Hmgu>
- Abcb4 (ATP-binding cassette, sub-family B member 4): Abcb4<em1(IMPC)H>/Abcb4<em1(IMPC)H>
- Abcg2 (ATP binding cassette subfamily G member 2 (Junior blood group)): Abcg2<em1Omw>/Abcg2<em1Omw> PMID:32488095
- Abcg8 (ATP binding cassette subfamily G member 8): Abcg8<tm1b(KOMP)Wtsi>/Abcg8<tm1b(KOMP)Wtsi>
- Abhd8 (abhydrolase domain containing 8): Abhd8<tm1b(EUCOMM)Wtsi>/Abhd8<tm1b(EUCOMM)Wtsi>
- Adam33 (a disintegrin and metallopeptidase domain 33): Adam33<tm1b(EUCOMM)Hmgu>/Adam33<tm1b(EUCOMM)Hmgu>
- Adck2 (aarF domain containing kinase 2): Adck2<tm1.1(KOMP)Vlcg>/Adck2<tm1.1(KOMP)Vlcg>
- Agap1 (ArfGAP with GTPase domain, ankyrin repeat and PH domain 1): Agap1<tm1a(EUCOMM)Wtsi>/Agap1<tm1a(EUCOMM)Wtsi>
- Agpat1 (1-acylglycerol-3-phosphate O-acyltransferase 1): Agpat1<tm1.1(KOMP)Vlcg>/Agpat1<+>
- Ajap1 (adherens junction associated protein 1): Ajap1<tm1b(EUCOMM)Hmgu>/Ajap1<tm1b(EUCOMM)Hmgu>
- Ampd2 (adenosine monophosphate deaminase 2): Ampd2<tm1b(EUCOMM)Hmgu>/Ampd2<+>
- Ar (androgen receptor): Ar<tm4(AR)Dmr>/Y PMID:16981011
- Arhgef10 (Rho guanine nucleotide exchange factor 10): Arhgef10<tm1.1(KOMP)Vlcg>/Arhgef10<tm1.1(KOMP)Vlcg>
- Arhgef6 (Rac/Cdc42 guanine nucleotide exchange factor 6): Arhgef6<tm2e.1(EUCOMM)Wtsi>/Arhgef6<tm2e.1(EUCOMM)Wtsi>
- Asb1 (ankyrin repeat and SOCS box-containing 1): Asb1<em1(IMPC)Ccpcz>/Asb1<em1(IMPC)Ccpcz>
- Asb5 (ankyrin repeat and SOCs box-containing 5): Asb5<em1(IMPC)Ccpcz>/Asb5<em1(IMPC)Ccpcz>
- Atp6v0a1 (ATPase, H+ transporting, lysosomal V0 subunit A1): Atp6v0a1<tm1b(EUCOMM)Hmgu>/Atp6v0a1<+>
- Atp8b1 (ATPase, class I, type 8B, member 1): Atp8b1<em1(IMPC)Tcp>/Atp8b1<em1(IMPC)Tcp>
- Bcl2l11 (BCL2 like 11): Bcl2l11<em1(IMPC)H>/Bcl2l11<em1(IMPC)H>
- Chchd10 (coiled-coil-helix-coiled-coil-helix domain containing 10): Chchd10<em1(IMPC)H>/Chchd10<em1(IMPC)H>
- Cldn13 (claudin 13): Cldn13<tm1.1(KOMP)Vlcg>/Cldn13<tm1.1(KOMP)Vlcg>
- Cln3 (CLN3 lysosomal/endosomal transmembrane protein, battenin): Cln3<tm1Blda>/Cln3<tm1Blda> PMID:20219947
- Cnbp (cellular nucleic acid binding protein): Cnbp<tm1b(KOMP)Wtsi>/Cnbp<+>
- Coasy (Coenzyme A synthase): Coasy<em1(IMPC)H>/Coasy<+>
- Csnk1g2 (casein kinase 1, gamma 2): Csnk1g2<tm1b(EUCOMM)Wtsi>/Csnk1g2<tm1b(EUCOMM)Wtsi>
- Ctsa (cathepsin A): Ctsa<tm2b(EUCOMM)Hmgu>/Ctsa<tm2b(EUCOMM)Hmgu>
- Cul4a (cullin 4A): Cul4a<tm1b(EUCOMM)Hmgu>/Cul4a<tm1b(EUCOMM)Hmgu>
- Cul9 (cullin 9): Cul9<em1(IMPC)Ccpcz>/Cul9<em1(IMPC)Ccpcz>
- Cyp11b2 (cytochrome P450, family 11, subfamily b, polypeptide 2): Cyp11b2<tm1Hsk>/Cyp11b2<tm1Hsk> PMID:15731365
- Dcaf8 (DDB1 and CUL4 associated factor 8): Dcaf8<em1(IMPC)Ccpcz>/Dcaf8<em1(IMPC)Ccpcz>
- Dele1 (DAP3 binding cell death enhancer 1): Dele1<em2(IMPC)Ccpcz>/Dele1<em2(IMPC)Ccpcz>
- Ehhadh (enoyl-Coenzyme A, hydratase/3-hydroxyacyl Coenzyme A dehydrogenase): Ehhadh<tm1b(KOMP)Wtsi>/Ehhadh<tm1b(KOMP)Wtsi>
- Ercc3 (excision repair cross-complementing rodent repair deficiency, complementation group 3): Ercc3<tm1b(NCOM)Mfgc>/Ercc3<+>
- Fads6 (fatty acid desaturase domain family, member 6): Fads6<tm1b(EUCOMM)Wtsi>/Fads6<tm1b(EUCOMM)Wtsi>
- Foxd2 (forkhead box D2): Foxd2<em1(IMPC)Hmgu>/Foxd2<em1(IMPC)Hmgu>
- Fxyd4 (FXYD domain-containing ion transport regulator 4): Fxyd4<tm1Grt>/Fxyd4<tm1Grt> PMID:12167609
- Gak (cyclin G associated kinase): Gak<em1(IMPC)Ccpcz>/Gak<+>
- Garin1b (golgi associated RAB2 interactor 1B): Garin1b<em1(IMPC)Ccpcz>/Garin1b<em1(IMPC)Ccpcz>
- Gatm (glycine amidinotransferase (L-arginine:glycine amidinotransferase)): Gatm<tm1b(KOMP)Wtsi>/Gatm<tm1b(KOMP)Wtsi>
- Gpd1 (glycerol-3-phosphate dehydrogenase 1 (soluble)): Gpd1<em1(IMPC)Hmgu>/Gpd1<em1(IMPC)Hmgu>
- Gpr22 (G protein-coupled receptor 22): Gpr22<tm1b(KOMP)Wtsi>/Gpr22<tm1b(KOMP)Wtsi>
- Grin3b (glutamate receptor, ionotropic, NMDA3B): Grin3b<tm1b(KOMP)Wtsi>/Grin3b<tm1b(KOMP)Wtsi>
- Hgsnat (heparan-alpha-glucosaminide N-acetyltransferase): Hgsnat<em4(IMPC)Tcp>/Hgsnat<em4(IMPC)Tcp>
- Hsd17b1 (hydroxysteroid (17-beta) dehydrogenase 1): Hsd17b1<tm1.1(KOMP)Vlcg>/Hsd17b1<tm1.1(KOMP)Vlcg>
- Hycc1 (hyccin PI4KA lipid kinase complex subunit 1): Hycc1<em1(IMPC)Ccpcz>/Hycc1<em1(IMPC)Ccpcz>
- Irx1 (Iroquois homeobox 1): Irx1<tm1.1(KOMP)Vlcg>/Irx1<+>
- Jam2 (junction adhesion molecule 2): Jam2<tm1.1(KOMP)Mbp>/Jam2<tm1.1(KOMP)Mbp>
- KAL003: KAL003/KAL003 PMID:19505327
- KAL004: KAL004/KAL004 PMID:19505327
- KAL006: KAL006/KAL006<+> PMID:19505327
- KAL007: KAL007/KAL007 PMID:19505327
- Kctd1 (potassium channel tetramerisation domain containing 1): Kctd1<Mhdahst014>/Kctd1<+> PMID:28818080
- Klhl3 (kelch-like 3): Klhl3<tm1b(KOMP)Wtsi>/Klhl3<tm1b(KOMP)Wtsi>; Klhl3<tm2.1Esoh>/Klhl3<tm2.1Esoh> PMID:28052936
- Lefty1 (left right determination factor 1): Lefty1<tm1b(KOMP)Wtsi>/Lefty1<+>
- Lepr (leptin receptor): Lepr<tm1b(EUCOMM)Wtsi>/Lepr<tm1b(EUCOMM)Wtsi>
- Macir (macrophage immunometabolism regulator): Macir<tm1.1(KOMP)Vlcg>/Macir<+>
- Mc2r (melanocortin 2 receptor): Mc2r<tm1Dchi>/Mc2r<tm1Dchi> PMID:17989225
- Mpdz (multiple PDZ domain crumbs cell polarity complex component): Mpdz<em1(IMPC)J>/Mpdz<em1(IMPC)J>
- Mtf1 (metal response element binding transcription factor 1): Mtf1<tm1b(KOMP)Wtsi>/Mtf1<+>
- Mtmr3 (myotubularin related protein 3): Mtmr3<tm1b(EUCOMM)Hmgu>/Mtmr3<tm1b(EUCOMM)Hmgu>
- Nedd1 (neural precursor cell expressed, developmentally down-regulated gene 1): Nedd1<em1(IMPC)H>/Nedd1<+>
- Nedd4l (neural precursor cell expressed, developmentally down-regulated gene 4-like): Nedd4l<tm1.2Blyg>/Nedd4l<tm1.2Blyg> PMID:18524855
- Nkx2-6 (NK2 homeobox 6): Nkx2-6<em1(IMPC)H>/Nkx2-6<em1(IMPC)H>
- Npc2 (NPC intracellular cholesterol transporter 2): Npc2<tm1e.1(EUCOMM)Wtsi>/Npc2<+>
- Nr3c2 (nuclear receptor subfamily 3, group C, member 2): Nr3c2<tm1Gsc>/Nr3c2<tm1Gsc> PMID:9689096
- Nub1 (negative regulator of ubiquitin-like proteins 1): Nub1<tm1b(EUCOMM)Hmgu>/Nub1<tm1b(EUCOMM)Hmgu>
- P3h2 (prolyl 3-hydroxylase 2): P3h2<em1(IMPC)H>/P3h2<em1(IMPC)H>
- Pik3c2a (phosphatidylinositol-4-phosphate 3-kinase catalytic subunit type 2 alpha): Pik3c2a<Gt(OST288105)Lex>/Pik3c2a<Gt(OST288105)Lex> PMID:20974805
- Pkd2l2 (polycystic kidney disease 2-like 2): Pkd2l2<tm1b(EUCOMM)Wtsi>/Pkd2l2<tm1b(EUCOMM)Wtsi>
- Pou3f3 (POU domain, class 3, transcription factor 3): Pou3f3<tm1Tno>/Pou3f3<tm1Tno> PMID:12925600
- Pou3f4 (POU domain, class 3, transcription factor 4): Pou3f4<sdl>/Pou3f4<sdl> PMID:23606368; Pou3f4<sdl>/Y PMID:23606368
- Prep (prolyl endopeptidase): Prep<tm1b(KOMP)Wtsi>/Prep<+>
- Prg4 (proteoglycan 4 (megakaryocyte stimulating factor, articular superficial zone protein)): Prg4<em1(IMPC)Ccpcz>/Prg4<em1(IMPC)Ccpcz>
- Prom2 (prominin 2): Prom2<tm1.1(KOMP)Vlcg>/Prom2<+>
- Rab5a (RAB5A, member RAS oncogene family): Rab5a<tm1b(KOMP)Wtsi>/Rab5a<tm1b(KOMP)Wtsi>
- Rdh16 (retinol dehydrogenase 16): Rdh16<tm1a(KOMP)Wtsi>/Rdh16<tm1a(KOMP)Wtsi>
- Ren1 (renin 1 structural): Ren1<tm3Gom>/Ren1<tm3Gom> PMID:14563659
- Rnf43 (ring finger protein 43): Rnf43<em1(IMPC)Tcp>/Rnf43<em1(IMPC)Tcp>
- Rrad (Ras-related associated with diabetes): Rrad<tm1.1(KOMP)Vlcg>/Rrad<tm1.1(KOMP)Vlcg>
- Rsad2 (radical S-adenosyl methionine domain containing 2): Rsad2<em1(IMPC)H>/Rsad2<em1(IMPC)H>
- Ryr1 (ryanodine receptor 1, skeletal muscle): Ryr1<tm1Slh>/Ryr1<+> PMID:16284304; Ryr1<m1Nisw>/Ryr1<+> PMID:25564733
- Sack1h (scaffolding CK1 anchoring protein H): Fam83h<em1(IMPC)Ccpcz>/Fam83h<em1(IMPC)Ccpcz>
- Sbsn (suprabasin): Sbsn<em1(IMPC)Ccpcz>/Sbsn<em1(IMPC)Ccpcz>
- Scnn1b (sodium channel, nonvoltage-gated 1 beta): Scnn1b<tm1Wsh>/Scnn1b<tm1Wsh> PMID:9990092
- Scnn1g (sodium channel, nonvoltage-gated 1 gamma): Scnn1g<tm1Bhk>/Scnn1g<tm1Bhk> PMID:9788978
- Scube3 (signal peptide, CUB domain, EGF-like 3): Scube3<m1Mhda>/Scube3<m1Mhda> PMID:27815347
- Setd6 (SET domain containing 6): Setd6<tm1.1(KOMP)Mbp>/Setd6<tm1.1(KOMP)Mbp>
- Skic3 (SKI3 subunit of superkiller complex): Skic3<em1(IMPC)Tcp>/Skic3<+>
- Slc38a10 (solute carrier family 38, member 10): Slc38a10<tm2a(EUCOMM)Wtsi>/Slc38a10<tm2a(EUCOMM)Wtsi>
- Slc46a1 (solute carrier family 46, member 1): Slc46a1<tm1b(KOMP)Mbp>/Slc46a1<+>
- Slc7a5 (solute carrier family 7 (cationic amino acid transporter, y+ system), member 5): Slc7a5<em1(IMPC)H>/Slc7a5<+>
- Snapc1 (small nuclear RNA activating complex, polypeptide 1): Snapc1<tm1b(KOMP)Mbp>/Snapc1<+>
- Snapin (SNAP-associated protein): Snapin<tm1.1(KOMP)Vlcg>/Snapin<+>
- Spred1 (sprouty protein with EVH-1 domain 1, related sequence): Spred1<em1(IMPC)Ccpcz>/Spred1<em1(IMPC)Ccpcz>
- Stx16 (syntaxin 16): Stx16<tm1b(KOMP)Wtsi>/Stx16<tm1b(KOMP)Wtsi>
- Susd6 (sushi domain containing 6): Susd6<tm1b(KOMP)Wtsi>/Susd6<tm1b(KOMP)Wtsi>
- Tent5a (terminal nucleotidyltransferase 5A): Tent5a<em1(IMPC)Ccpcz>/Tent5a<em1(IMPC)Ccpcz>
- Themis2 (thymocyte selection associated family member 2): Themis2<tm1a(KOMP)Wtsi>/Themis2<tm1a(KOMP)Wtsi>
- Tmem237 (transmembrane protein 237): Tmem237<tm1b(EUCOMM)Hmgu>/Tmem237<+>
- Tnip1 (TNFAIP3 interacting protein 1): Tnip1<tm1b(EUCOMM)Hmgu>/Tnip1<tm1b(EUCOMM)Hmgu>
- Tsc22d3 (TSC22 domain family, member 3): Tsc22d3<tm1.2Hum>/Y PMID:22556341
- Ttll6 (tubulin tyrosine ligase-like family, member 6): Ttll6<tm1.1(KOMP)Vlcg>/Ttll6<tm1.1(KOMP)Vlcg>
- Txlna (taxilin alpha): Txlna<tm1b(EUCOMM)Hmgu>/Txlna<tm1b(EUCOMM)Hmgu>
- Txnip (thioredoxin interacting protein): Txnip<tm1Jjy>/Txnip<tm1Jjy> PMID:16254043
- Umod (uromodulin): Umod<Urehd1>/Umod<+> PMID:23748428
- Usp1 (ubiquitin specific peptidase 1): Usp1<tm1b(KOMP)Wtsi>/Usp1<tm1b(KOMP)Wtsi>
- Usp31 (ubiquitin specific peptidase 31): Usp31<em1(IMPC)H>/Usp31<em1(IMPC)H>
- Vsig4 (V-set and immunoglobulin domain containing 4): Vsig4<tm1b(EUCOMM)Hmgu>/Y
- Vsig8 (V-set and immunoglobulin domain containing 8): Vsig8<tm1.1(KOMP)Mbp>/Vsig8<tm1.1(KOMP)Mbp>
- Vwa8 (von Willebrand factor A domain containing 8): Vwa8<tm1b(EUCOMM)Wtsi>/Vwa8<tm1b(EUCOMM)Wtsi>
- Wnk4 (WNK lysine deficient protein kinase 4): Wnk4<tm1Suc>/Wnk4<+> PMID:17488636; Wnk4<em1Cjc>/Wnk4<em1Cjc> PMID:30765526
- Wwox (WW domain-containing oxidoreductase): Wwox<tm1Ria>/Wwox<tm1Ria> PMID:18487609
- Zbtb20 (zinc finger and BTB domain containing 20): Zbtb20<tm1.1Wpjz>/Zbtb20<tm1.1Wpjz> PMID:19273596
- Zfp644 (zinc finger protein 644): Zfp644<em1(IMPC)Ccpcz>/Zfp644<em1(IMPC)Ccpcz>
- Zzef1 (zinc finger, ZZ-type with EF hand domain 1): Zzef1<tm2.1(KOMP)Vlcg>/Zzef1<tm2.1(KOMP)Vlcg>

Further genes annotated to more specific terms (1):
Cul3

Identifier: MP:0005627
Synonyms: increased blood potassium level
Parent terms: is a abnormal circulating potassium level; is a increased circulating mineral level
Child terms with annotated genes: hyperkalemia (3)
